period-positive median segmental interneuron
Drosophila melanogaster, Alliance of Genome Resources curated wild-type expression

Glutamatergic, period-expressing, interneuron of the larval ventral nerve cord whose soma is located near the ventral midline of each segment (Kohsaka et al., 2014; Kohsaka et al., 2019). Its axon projects dorsally toward the dorsal midline, turns laterally and extends toward the lateral edge of the neuropil; it then makes a loop around the DL fascicle and projects back medially (Kohsaka et al., 2014; Kohsaka et al., 2019). Its terminals are mainly found in the dorsal neuropil region of the same segment as its soma (Kohsaka et al., 2014). There are around 10 of these interneurons in each hemineuromere (Kohsaka et al., 2014; Kohsaka et al., 2019), which develop from the NB2-1 neuroblast (Kohsaka et al., 2019; Mark et al., 2021).

Identifier: FBbt:00111047
Synonyms: looper neuron; PMSI neuron
Parent terms: is a lineage NB2-1 primary interneuron; is a larval premotor neuron; is a larval interneuron; is a larval glutamatergic neuron; part of larval ventral nerve cord

Genes expressed here (1):
- per (period): (wandering third instar larval stage, in situ reporter) PMID:25438948
